Organism: Sus scrofa
Source: Gene Ontology annotations
Aspect: biological process
Evidence codes: IEA electronic annotation

Genes annotated directly (2):
- TRIM38 (tripartite motif containing 38): involved in, IEA
- LAMP3 (lysosome associated membrane protein 3): involved in, IEA

Further genes annotated to more specific terms (74):
A0A287A3I4, A0A5G2QA15, A0A8D1IP51, ADAR, ADARB1, AICDA, ANXA2, ARK2N, AXL, BANF1, CH25H, CXCL8, DDX3X, FAM111A, FKBP6, FMR1, FURIN, HACD3, HMGA2, HMOX1, HMOX2, HS3ST5, IFIH1, IFIT5, IFITM1,
IFNB1, ILF3, ISG15, ISG20, KDSR, KPNA2, LOC100519082, LOC100626247, LOC102161418, MAVS, MX1, N4BP1, NOTCH1, NR5A2, OAS1, OAS2, OASL, P4HB, PABPC1, PDE12, PKN2, PLSCR1, PPIA, PPID, PROX1,
RAD23A, RNASEL, RSAD2, SHFL, SLPI, SMPD1, SRPK1, TARBP2, TMEM39A, TMPRSS2, TMPRSS4, TNF, TOP2A, TRIM11, TRIM15, TRIM17, TRIM6, TRIM62, TYRO3, VAPB, VPS37B, VPS4A, ZC3HAV1, ZNFX1

GO term: regulation of viral life cycle
Any process that modulates the frequency, rate or extent of viral life cycle.
Identifier: GO:1903900
Parent terms: is a regulation of viral process
Regulates: regulates viral life cycle
Child terms with annotated genes: regulation of viral genome replication (53); regulation of viral entry into host cell (10); regulation of intracellular transport of viral material (3); negative regulation of viral life cycle (6); positive regulation of viral life cycle (14)
